Piromyces sp. 'equi': curated Gene Ontology annotations
Source: UniProt-GOA
Evidence codes: IDA direct assay

feruloyl esterase activity (molecular function, GO:0030600)
- ESTA (Feruloyl esterase B): enables, IDA PMID:10493932

cell wall macromolecule catabolic process (biological process, GO:0016998)
- ESTA: involved in, IDA PMID:10493932

pectin catabolic process (biological process, GO:0045490)
- ESTA: involved in, IDA PMID:10493932

xylan catabolic process (biological process, GO:0045493)
- ESTA: involved in, IDA PMID:10493932

extracellular region (cellular component, GO:0005576)
- ESTA: located in, IDA PMID:10493932
